# adult fruitless aSP-h (female) neuron

Organism: Drosophila melanogaster
Source: Alliance of Genome Resources curated wild-type expression

Adult fruitless neuron with its soma in the adult female anterior superior protocerebrum (Cachero et al., 2010). There are approximately 5 of these per hemisphere (Cachero et al., 2010). It has sex-specific arborization in a female-enlarged region of the superior protocerebrum (Cachero et al., 2010; Kohl et al., 2013).

Genes expressed here (1):
- fru (fruitless): (adult stage, in situ reporter) PMID:21124455; (adult stage, in situ reporter) PMID:20832311

Identifier: FBbt:00110463
Synonyms: female aSP-h neuron; female DC2 neuron
Parent terms: is a adult fruitless aSP-h neuron; part of female organism
